Disease: brain infarction
Species: Xenopus laevis
Database: Alliance of Genome Resources disease annotations
Description: A cerebrovascular disease that is characterized by tissue necrosis located in the brain, resulting from inadequate blood flow through the brain.
Identifier: DOID:3454
Synonyms: anterior cerebral circulation infarction; Anterior Circulation Brain Infarction; brain infarctions; Brain Venous Infarction; brain venous infarctions; posterior circulation brain infarction
Parent terms: is a stroke; is a brain ischemia; is a cerebrovascular disease
Child terms with annotated genes: cerebral infarction (108)
Evidence codes: IEA electronic annotation

Associated genes (12):
- adm.L (adrenomedullin L homeolog): implicated via orthology, IEA based on ADM (Hsa)
- adm.S (adrenomedullin S homeolog): implicated via orthology, IEA based on ADM (Hsa)
- aldh2.L (aaldehyde dehydrogenase 2 family member L homeolog): implicated via orthology, IEA based on ALDH2 (Hsa)
- alox5ap.L (arachidonate 5-lipoxygenase activating protein L homeolog): implicated via orthology, IEA based on ALOX5AP (Hsa)
- alox5ap.S (arachidonate 5-lipoxygenase activating protein S homeolog): implicated via orthology, IEA based on ALOX5AP (Hsa)
- cfh.L (complement factor H L homeolog): implicated via orthology, IEA based on CFH (Hsa)
- cfh.S (complement factor H S homeolog): implicated via orthology, IEA based on CFH (Hsa)
- cyp2r1.L (cytochrome P450 family 2 subfamily R member 1 L homeolog): implicated via orthology, IEA based on CYP2R1 (Hsa)
- cyp2r1.S (cytochrome P450 family 2 subfamily R member 1 S homeolog): implicated via orthology, IEA based on CYP2R1 (Hsa)
- mmp9.2.L (matrix metallopeptidase 9 gene 2 L homeolog): marker via orthology, IEA based on MMP9 (Hsa)
- mmp9.2.S (matrix metallopeptidase 9 gene 2 S homeolog): marker via orthology, IEA based on MMP9 (Hsa)
- mmp9.S (matrix metallopeptidase 9 gene 1 S homeolog): marker via orthology, IEA based on MMP9 (Hsa)

Further genes annotated to more specific terms (106):
- pros1.L (protein S L homeolog)
- sos1.L (SOS Ras/Rac guanine nucleotide exchange factor 1 L homeolog)
- gch1.S (GTP cyclohydrolase 1 S homeolog)
- rbp4.L (retinol binding protein 4 L homeolog)
- mthfr.L (methylenetetrahydrofolate reductase (NAD(P)H) L homeolog)
- ntrk2.S (neurotrophic receptor tyrosine kinase 2 S homeolog)
- app.L (amyloid beta precursor protein L homeolog)
- f5.L (coagulation factor V (proaccelerin, labile factor) L homeolog)
- kalrn.S (kalirin RhoGEF kinase S homeolog)
- crp.2.L (C-reactive protein, pentraxin-related, gene 2 L homeolog)
- kcnn4.S (potassium channel, calcium activated intermediate/small conductance subfamily N alpha, member 4 S homeolog)
- tbxas1.L (thromboxane A synthase 1 L homeolog)
- mthfr.S (methylenetetrahydrofolate reductase (NAD(P)H) S homeolog)
- notch3.L (notch 3 L homeolog)
- pon2.L (paraoxonase 2 L homeolog)
- apoa5.L (apolipoprotein A5 L homeolog)
- prkcg.L (protein kinase C gamma L homeolog)
- crp.L (C-reactive protein, pentraxin-related L homeolog)
- csf3.L (colony stimulating factor 3 L homeolog)
- hmgb1.S (high mobility group box 1 S homeolog)
- app.S (amyloid beta precursor protein S homeolog)
- a2m.S (alpha-2-macroglobulin S homeolog)
- htra1.S (htra serine peptidase 1 S homeolog)
- apob.S (apolipoprotein B S homeolog)
- f2.S (coagulation factor II, thrombin S homeolog)
- hif1a.L (hypoxia inducible factor 1 subunit alpha L homeolog)
- apob.L (apolipoprotein B L homeolog)
- tyms.L (thymidylate synthetase L homeolog)
- crp.4.L (C-reactive protein, pentraxin-related, gene 4 L homeolog)
- kcnn4.L (potassium channel, calcium activated intermediate/small conductance subfamily N alpha, member 4 L homeolog)
- phactr1.S (phosphatase and actin regulator 1 S homeolog)
- alb.L (albumin L homeolog)
- epo.S (erythropoietin S homeolog)
- hmgb1.L (high mobility group box 1 L homeolog)
- ncam1.S (neural cell adhesion molecule 1 S homeolog)
- rbp4.S (retinol binding protein 4 S homeolog)
- grin1.S (glutamate ionotropic receptor NMDA type subunit 1 S homeolog)
- cxcl10.L (C-X-C motif chemokine ligand 10 L homeolog)
- f7.S (coagulation factor 7 (serum prothrombin conversion accelerator) S homeolog)
- pla2g7.L (phospholipase A2 group VII L homeolog)
- kalrn.L (kalirin RhoGEF kinase L homeolog)
- myrf.S (myelin regulatory factor S homeolog)
- cxcl10.S (C-X-C motif chemokine ligand 10 S homeolog)
- cbs.S (cystathionine-beta-synthase S homeolog)
- pros1.S (protein S S homeolog)
- lta.S (lymphotoxin alpha S homeolog)
- ncam1.L (neural cell adhesion molecule 1 L homeolog)
- hnf1a.L (HNF1 homeobox A L homeolog)
- gpx3.S (glutathione peroxidase 3 S homeolog)
- ptgis.L (prostaglandin I2 (prostacyclin) synthase L homeolog)
- lipg.L (lipase, endothelial L homeolog)
- tnf.L (tumor necrosis factor L homeolog)
- gsn.L (gelsolin L homeolog)
- phactr1.L (phosphatase and actin regulator 1 L homeolog)
- apoe.S (apolipoprotein E S homeolog)
- gsn.S (gelsolin S homeolog)
- tomm40.S (translocase of outer mitochondrial membrane 40 homolog S homeolog)
- shh.L (sonic hedgehog L homeolog)
- tbxas1.S (thromboxane A synthase 1 S homeolog)
- apoa5.S (apolipoprotein A5 S homeolog)
- ltc4s.2.L (leukotriene C4 synthase, gene 2 L homeolog)
- prkcg.S (protein kinase C gamma S homeolog)
- f12.L (coagulation factor 12 (Hageman factor) L homeolog)
- park7.L (parkinson protein 7 L homeolog)
- ace.L (angiotensin I converting enzyme L homeolog)
- bhmt.L (betaine--homocysteine S-methyltransferase L homeolog)
- hnf1a.S (HNF1 homeobox A S homeolog)
- tnfrsf11b.S (tumor necrosis factor receptor superfamily member 11b S homeolog)
- epo.L (erythropoietin L homeolog)
- park7.S (parkinson protein 7 S homeolog)
- sos1.S (SOS Ras/Rac guanine nucleotide exchange factor 1 S homeolog)
- shh.S (sonic hedgehog S homeolog)
- gpx3.L (glutathione peroxidase 3 L homeolog)
- grin1.L (glutamate ionotropic receptor NMDA type subunit 1 L homeolog)
- mhc1-uaa.L (major histocompatibility complex, class I, UA alpha chain L homeolog)
- agxt2.S (alanine--glyoxylate aminotransferase 2 S homeolog)
- pdx1.S (pancreatic and duodenal homeobox 1 S homeolog)
- agxt2.L (alanine--glyoxylate aminotransferase 2 L homeolog)
- brinp3.L (bone morphogenetic protein/retinoic acid inducible neural-specific 3 L homeolog)
- notch3.S (notch 3 S homeolog)
- htra1.L (htra serine peptidase 1 L homeolog)
- mtr.L (5-methyltetrahydrofolate-homocysteine methyltransferase L homeolog)
- tnfrsf11b.L (tumor necrosis factor receptor superfamily member 11b L homeolog)
- pdx1.L (pancreatic and duodenal homeobox 1 L homeolog)
- hmox1.L (heme oxygenase 1 L homeolog)
- alb.S (albumin S homeolog)
- f2.L (coagulation factor II, thrombin L homeolog)
- pon2.S (paraoxonase 2 S homeolog)
- tomm40.L (translocase of outer mitochondrial membrane 40 homolog L homeolog)
- itga9.L (integrin subunit alpha 9 L homeolog)
- folh1.L (folate hydrolase (prostate-specific membrane antigen) 1 L homeolog)
- cbs.L (cystathionine-beta-synthase L homeolog)
- tnf.S (tumor necrosis factor S homeolog)
- apoe.L (apolipoprotein E L homeolog)
- crp.2.S (C-reactive protein, pentraxin-related, gene 2 S homeolog)
- ntrk2.L (neurotrophic receptor tyrosine kinase 2 L homeolog)
- slc12a2.L (solute carrier family 12 member 2 L homeolog)
- slc12a2.S (solute carrier family 12 member 2 S homeolog)
- myrf.L (myelin regulatory factor L homeolog)
- gch1.L (GTP cyclohydrolase 1 L homeolog)
- csf3.S (colony stimulating factor 3 S homeolog)
- lipg.S (lipase, endothelial S homeolog)
- brinp3.S (bone morphogenetic protein/retinoic acid inducible neural-specific 3 S homeolog)
- hmox1.S (heme oxygenase 1 S homeolog)
- hif1a.S (hypoxia inducible factor 1 subunit alpha S homeolog)
- lta.L (lymphotoxin alpha L homeolog)
